# reg3a

Organism: Homo sapiens
Source: Harmonizome dataset GeneRIF Biological Term Annotations
Set type: biological term
Association: gene-biological term associations from literature-supported statements describing functions of genes
Measurement: association by literature curation

regenerating islet-derived 3 alpha. This gene encodes a pancreatic secretory protein that may be involved in cell proliferation or differentiation. It has similarity to the C-type lectin superfamily. The enhanced expression of this gene is observed during pancreatic inflammation and liver carcinogenesis. The mature protein also functions as an antimicrobial protein with antibacterial activity. Alternate splicing results in multiple transcript variants that encode the same protein.[provided by RefSeq, Nov 2014] (NCBI Entrez Gene Database, 5068)

Genes (7):
- HES1 (hes family bHLH transcription factor 1)
- IL22 (interleukin 22)
- REG1A (regenerating family member 1 alpha)
- REG1B (regenerating family member 1 beta)
- REG3A (regenerating family member 3 alpha)
- REG4 (regenerating family member 4)
- STAT3 (signal transducer and activator of transcription 3)
